negative regulation of wound healing
Rattus norvegicus, Gene Ontology annotations

Any process that decreases the rate, frequency, or extent of the series of events that restore integrity to a damaged tissue, following an injury.

Identifier: GO:0061045
Parent terms: is a negative regulation of response to external stimulus; is a regulation of wound healing; is a negative regulation of response to wounding
Regulates: negatively regulates wound healing
Child terms with annotated genes: negative regulation of blood coagulation (41); negative regulation of skeletal muscle tissue regeneration (2); negative regulation of vascular wound healing (7); negative regulation of wound healing, spreading of epidermal cells (5)
Aspect: biological process
Evidence codes: IEA electronic annotation; ISO sequence orthology; ISS sequence or structural similarity

Genes annotated directly (3):
- Alox5 (arachidonate 5-lipoxygenase): involved in, ISS; ISO
- Mir15b (microRNA 15b): acts upstream of, ISO
- Wfdc1 (WAP four-disulfide core domain 1): acts upstream of or within, ISO

Genes annotated directly: involved in, IEA; ISO (5):
- Cd109 (CD109 molecule)
- Eppk1 (epiplakin 1)
- Fgf2 (fibroblast growth factor 2)
- Mmrn1 (multimerin 1)
- Smad3 (SMAD family member 3)

Genes annotated directly: involved in, ISO (4):
Ajap1, Cask, Crk, Wnt4

Further genes annotated to more specific terms (53):
Abhd17a, Adamts18, Adtrp, Alox12, Anxa2, Anxa5, Apoe, Apoh, C1qtnf1, Cd9, Ceacam1, Clasp1, Clasp2, Cpb2, F11, F12, F2, Fga, Fgb, Fgg, Fignl2, Gp1ba, Gp5, Klkb1, Kng1,
Kng2, Kng2l1, Mir200b, Mir34a, Myoz1, Pdgfa, Pdgfb, Pdgfra, Pf4, Phldb2, Plau, Plg, Prkcd, Prkg1, Proc, Pten, Serpine1, Serpine2, Sh2b3, Slc12a2, Tafa5, Tfpi, Thbd, Tmx1, Tnf,
Tspan8, Ubash3b, Vtn
